intrinsic component of Golgi membrane
Homo sapiens, miEAA, miRPathDB GO Cellular component mature

microRNAs (4):
hsa-miR-1825, hsa-miR-199a-5p, hsa-miR-199b-5p, hsa-miR-3663-3p
